Organism: Homo sapiens
Source: miEAA, miRPathDB GO Biological process mature

microRNAs (1):
- hsa-miR-18a-5p

microRNA set: acrosome assembly
